PD179450
Homo sapiens, Probes & Drugs

Targets (14):
- ADORA2A (adenosine A2a receptor): biochemical pActivity 6.28
- ALDH1A1 (aldehyde dehydrogenase 1 family member A1): biochemical pActivity 4.4
- AMPC: biochemical pActivity 4.5
- FGB (fibrinogen beta chain): biochemical pActivity 5.3
- KMT2A (lysine methyltransferase 2A): biochemical pActivity 4.55
- MAPK1 (mitogen-activated protein kinase 1): biochemical pActivity 4.7
- MAPT (microtubule associated protein tau): biochemical pActivity 4.72
- MEN1 (menin 1): biochemical pActivity 4.5
- NPSR1 (neuropeptide S receptor 1): biochemical pActivity 4.9
- PHKA2 (phosphorylase kinase regulatory subunit alpha 2): biochemical pActivity 4.65
- POLB (DNA polymerase beta): biochemical pActivity 4.35
- RAB9A (RAB9A, member RAS oncogene family): biochemical pActivity 5.4
- SMN1 (survival of motor neuron 1, telomeric): biochemical pActivity 4.95
- THRB (thyroid hormone receptor beta): biochemical pActivity 4.4
